GO term: growth cone membrane
Species: Sus scrofa
Database: Gene Ontology annotations
Description: The portion of the plasma membrane surrounding a growth cone.
Identifier: GO:0032584
Parent terms: is a cellular anatomical structure; part of plasma membrane; part of growth cone
Aspect: cellular component
Evidence codes: IBA biological aspect of ancestor; IEA electronic annotation

Genes annotated directly (1):
- ZFYVE27 (zinc finger FYVE-type containing 27): is active in, IBA | located in, IEA

Genes annotated directly: located in, IEA (4):
- EXOC7 (exocyst complex component 7)
- FLRT3 (fibronectin leucine rich transmembrane protein 3)
- GAP43 (growth associated protein 43)
- LAMP5 (lysosomal associated membrane protein family member 5)
